Organism: Rattus norvegicus
Source: Gene Ontology annotations
Aspect: biological process
Evidence codes: ISO sequence orthology

Genes annotated directly (2):
- Bcl3 (BCL3, transcription coactivator): acts upstream of or within, ISO
- Nfkb2 (nuclear factor kappa B subunit 2): acts upstream of or within, ISO

GO term: follicular dendritic cell differentiation
The process in which a relatively unspecialized precursor cell acquires the specialized features of a follicular dendritic cell.
Identifier: GO:0002268
Parent terms: is a follicular dendritic cell activation; is a dendritic cell differentiation
